ChIP_TCF3_18692474
Homo sapiens, Harmonizome dataset ESCAPE Omics Signatures of Genes and Proteins for Stem Cells

Study: PMID:18692474
Set type: PubMedID
Association: gene-PubMedID associations by PubMedID of publication reporting gene signature
Measurement: association by data aggregation

Genes (1266):
A4GALT, ABCA6, ABCC12, ABCC4, ABCD3, ABCD4, ABCG1, ABHD11, ABTB3, ACCSL, ACKR4, ACLY, ACOT1, ACOT13, ACP5, ACP6, ACSBG2, ACTC1, ACTN1, ACTN4, ACVR1, ADAM19, ADAM23, ADAM5, ADAMTS6,
ADAP1, ADGRB2, ADGRD1, ADIPOR2, ADNP, ADPGK, ADRA1A, ADRB3, AGER, AGO1, AGPAT3, AHCY, AHDC1, AJM1, AKAP1, AKAP19, AKR1C3, ALDH2, ALG13, ALPL, AMACR, AMOTL2, AMT, ANK3, ANKLE2,
ANKRD1, ANKRD10, ANKRD11, ANKRD35, ANKRD44, ANKRD6, ANLN, ANP32A, ANXA11, ANXA7, AP3B2, APOA2, APOBEC1, APOF, APRT, AQP11, AQP3, AQR, ARFGEF2, ARFGEF3, ARHGAP17, ARHGAP24, ARHGAP33, ARHGEF18, ARHGEF26,
ARID5B, ARIH2, ARK2N, ARL14EPL, ARL15, ARL2, ARMC10, ARMCX1, ARNT, ARRDC5, ASB1, ASNS, ASTN1, ASXL1, ATN1, AURKA, AVPI1, AXIN2, B3GNT7, B4GALT1, B4GALT6, BACH1, BAHCC1, BAIAP2L1, BARHL1,
BAZ2B, BCAR3, BCAT1, BCL2A1, BDH1, BHLHE40, BMERB1, BMF, BMI1, BRINP2, BST1, BTG1, BTLA, BTN2A2, C12orf57, C17orf67, C18orf32, C1orf116, C1QA, C1QC, C1QTNF5, C22orf15, C3orf70, C9orf152, C9orf50,
CACHD1, CACYBP, CADM3, CALD1, CAPNS1, CAPZB, CASK, CASP3, CASQ2, CBX1, CBX5, CCBE1, CCDC158, CCDC187, CCDC38, CCN2, CCNC, CCND1, CCND3, CCNJL, CCR7, CD2, CD200R1, CD2AP, CD38,
CD4, CDC14B, CDC25A, CDC42EP3, CDH1, CDH13, CDK11B, CDK12, CDK19, CDKN1C, CDT1, CDX1, CDX2, CDX4, CDYL, CEMIP2, CENATAC, CENPM, CEP112, CEP78, CEPT1, CFAP206, CFAP210, CGA, CGNL1,
CHCHD10, CHCHD2, CHD2, CHD3, CHD7, CHM, CHST15, CIC, CIDEA, CISD1, CITED2, CLDN3, CLDN4, CLDN5, CLEC12A, CLK1, CLN5, CMAS, CNN3, CNOT11, CNTFR, COBL, COIL, COL26A1, COMMD3,
COPS5, COPZ2, COQ2, CORO6, CPED1, CPNE9, CPSF4L, CRIPTO, CRP, CRYGC, CRYGD, CRYZL1, CSF2RA, CSN3, CSNK1A1, CSNK2A1, CSPP1, CSRNP1, CSRNP3, CSRP1, CST3, CSTF1, CTDSP2, CTIF, CTSF,
CUEDC2, CUL2, CWF19L2, CYB5R4, CYSLTR1, DAB2IP, DAG1, DAPP1, DBF4, DCC, DCUN1D3, DDAH1, DDC, DDI2, DDIT4, DECR2, DEFB1, DENND2B, DENND2C, DGCR2, DGKE, DHX32, DIAPH1, DIDO1, DIP2B,
DIXDC1, DKK1, DLC1, DLGAP2, DLL1, DMD, DMKN, DMTN, DMXL1, DNAAF3, DNAJB6, DND1, DNMT3A, DNMT3B, DPAGT1, DPEP1, DPPA2, DPPA3, DPPA5, DRAM1, DRAM2, DST, DTNA, DUSP1, DUSP12,
DUSP14, DUSP6, DYDC2, DYRK3, E2F1, EBF4, EED, EEF2K, EFHB, EFNA4, EFNB3, EHMT1, EIF1, EIF4A2, EIF4E1B, ELAVL2, ELMO1, ELOVL6, ELOVL7, EMB, ENO1, ENOPH1, ENPP3, EOMES, EPB41L1,
EPB41L3, EPC1, EPC2, EPHA1, EPHX2, EPN2, EPOP, ERAS, ERMP1, ERP44, ESRP1, ETV1, ETV4, ETV5, EVX1, EXT1, EZH1, F13B, FAM135B, FAM13C, FAM53B, FBXL12, FBXL13, FBXL14, FBXL5,
FBXO15, FBXO22, FBXO27, FEM1B, FGF17, FGF4, FGF5, FGFR1, FGFR2, FGR, FHIT, FHL3, FIP1L1, FKBP4, FLACC1, FLCN, FLRT3, FLYWCH2, FN1, FNBP1, FNDC1, FOXA2, FOXB1, FOXD1, FOXD4,
FOXP1, FOXP4, FREM2, FRMD4B, FRS2, FRZB, FSCN1, FSD1L, FTL, FUBP3, FUNDC1, FUT9, FZD10, FZD2, FZD5, FZD7, FZD8, G6PC2, GABPB2, GABRP, GAD2, GADD45A, GADD45G, GBX2, GCK,
GCLC, GCNT2, GDF3, GEMIN4, GFOD1, GID8, GIP, GJA1, GJB3, GJB4, GJC1, GLI2, GLRX2, GLS2, GLT1D1, GLUD1, GMNC, GNA14, GNAI2, GNAS, GNAT1, GNG2, GPA33, GPATCH1, GPC4,
GPC6, GPD2, GPN1, GPR50, GPRC5A, GPRC5B, GPS1, GPT2, GPX4, GRAMD2B, GRAP2, GRHL2, GRIP1, GRM4, GRM6, GRSF1, GSN, GSTA3, GSTM3, GSX2, GTF2A1, GTF2B, GTF2IRD2, GTF3C3, GTPBP6,
H1-1, H1-5, H2AC11, H2AC15, H2AX, H2BC11, H2BC14, H2BC15, H2BC17, H2BC6, H3C1, H3C11, H3C4, H4C1, H4C11, H4C12, H4C2, H4C4, HAS3, HBEGF, HDC, HEG1, HEXB, HHAT, HINFP,
HIRIP3, HLA-DRA, HLF, HMGB3, HMGCR, HMGXB3, HMGXB4, HNRNPDL, HNRNPR, HOXA1, HOXB1, HOXB13, HOXB6, HOXB7, HOXC12, HOXD12, HOXD13, HPS3, HS6ST1, HS6ST2, HSD17B14, HSDL2, HSP90AA1, HSPB1, HSPB8,
HYAL1, HYAL2, HYAL3, ICE2, ID1, ID3, IDO2, IFFO2, IFITM1, IFITM2, IFNAR1, IFRD2, IGSF3, IL17RD, IL6ST, INA, INO80, INO80E, INVS, IPMK, IREB2, IRX5, ITGA9, ITGB3, ITGB5,
ITPK1, ITPR1, ITSN1, JAG1, JAM2, JAM3, JARID2, KAT2B, KAT7, KATNAL2, KBTBD8, KCMF1, KCNJ15, KCNJ9, KCNK5, KCNMB2, KCTD3, KCTD6, KDM2B, KDM3A, KDM3B, KDM4C, KIAA0319, KIF11, KIF18A,
KIF21A, KIF21B, KIF3A, KIFC1, KIFC3, KIRREL2, KIT, KITLG, KLF2, KLF8, KLF9, KLHL21, KLHL5, KLHL7, KNCN, KRTAP5-5, L1TD1, LACTB2, LAMA5, LAP3, LAPTM4B, LARP7, LASP1, LATS2, LCOR,
LDAF1, LDHAL6B, LDHB, LDHD, LDLRAD3, LDLRAD4, LEFTY1, LEFTY2, LEKR1, LEMD1, LENG9, LETMD1, LGR4, LHFPL2, LHFPL5, LHPP, LHX4, LIMA1, LMBRD2, LMNB2, LMO3, LMX1B, LNX2, LOC100652824, LOC101928761,
LOC101929327, LONP1, LONRF2, LPAR4, LPAR6, LPP, LRPAP1, LRR1, LRRC18, LRRC2, LRRC28, LRRC34, LRRC36, LRRC45, LRRIQ4, LRRN2, LRRTM3, LRTM2, LSM10, LURAP1L, LUZP1, LY75, LYRM1, LYSMD3, M1AP,
MACO1, MACROH2A1, MAD1L1, MAFA, MAFB, MAGI1, MAK16, MAML1, MANEA, MAP10, MAP4K4, MAP7D1, MAPK4, MAPKAP1, MAS1, MATN3, MAX, MB21D2, MBTPS2, MCC, MCF2, MCF2L, MCIDAS, MCL1, MCRS1,
MCTP2, MCUR1, MDGA1, MDM2, MED26, MEGF9, MESP2, METTL15, METTL17, METTL26, MGAT3, MIGA1, MKRN1, MLH3, MLLT6, MMP11, MMP15, MMP20, MOAP1, MOBP, MOG, MOGAT2, MORC1, MORC3, MOV10,
MPLKIP, MREG, MRGPRE, MRM2, MRPL36, MRPL51, MRPS23, MRPS31, MS4A10, MSH2, MSH6, MSL1, MTF2, MTMR12, MTSS1, MUC1, MXI1, MYBL1, MYBL2, MYC, MYCN, MZF1, N4BP2, NAA35, NAA80,
NACA, NANOG, NANOS3, NAPRT, NAV1, NCAM1, NCAPD2, NCAPG2, NCEH1, NCOR1, NCS1, NDUFS6, NDUFV2, NECTIN2, NECTIN3, NEDD4, NEFM, NES, NEUROG1, NEXMIF, NFASC, NFAT5, NFATC2IP, NFIB, NFKBIA,
NHSL1, NHSL3, NIF3L1, NIN, NIT2, NKX1-2, NKX2-2, NKX6-2, NME4, NOAZFP, NOD1, NOD2, NODAL, NOL9, NOTUM, NPHS1, NR0B1, NR1I3, NR2E1, NR5A2, NR6A1, NRF1, NRIP1, NRSN1, NSD2,
NSD3, NSL1, NSMAF, NT5DC3, NT5E, NTMT1, NTN1, NUCKS1, NUDT1, NUDT13, NUFIP2, NUTM1, NXPE4, NXPH3, OGA, OGT, OLFML2A, ONECUT1, OOEP, OR2H2, OSBP2, OSTF1, OTUD7A, OTX2, OXR1,
P4HA3, PAFAH1B3, PAK4, PALM2AKAP2, PALMD, PALS2, PAN3, PARP1, PATZ1, PAX6, PBK, PCCB, PCDH8, PCDHGA12, PCDHGC3, PCDHGC4, PCDHGC5, PCNX2, PCSK1N, PDCD7, PDCL2, PDE1A, PDE1B, PDE7A, PDE8B,
PDGFA, PDGFC, PDHB, PDIA6, PDK1, PDLIM1, PDLIM3, PDPN, PDSS1, PDZD4, PEF1, PEG10, PGAP6, PGGHG, PHACTR1, PHC1, PHF12, PHF13, PHOSPHO2, PHPT1, PIK3C2G, PIK3IP1, PIK3R5, PIM1, PIP4P1,
PIP5K1A, PIPOX, PITX2, PKM, PKMYT1, PLA2G10, PLA2G1B, PLA2G4E, PLBD1, PLCG2, PLCXD1, PLEKHA1, PLEKHG3, PLIN2, PLIN3, PLPP3, PMAIP1, PNP, PODXL, POLR1D, POLR1F, POLR2M, POMP, POPDC3, PORCN,
POT1, POU2F3, POU5F1, PP2D1, PPCDC, PPIC, PPIL3, PPP1R9A, PPP2R2D, PPP3R1, PRCC, PRDM14, PRDX4, PRDX6, PREP, PRIMPOL, PRKACB, PRKAR2A, PRKCI, PRMT8, PRR11, PRR19, PRRC2B, PRRG4, PRTG,
PSAT1, PTBP2, PTCH1, PTGER2, PTGS1, PTK7, PTPN2, PTPN6, PTPRG, PTPRT, PURA, PVR, QRFPR, QTMAN, RAB38, RABGAP1L, RADIL, RAF1, RAI14, RALB, RALGPS2, RAP1B, RAPGEF5, RARG, RASGRP1,
RASSF3, RAX, RBBP5, RBBP7, RBFOX2, RBL2, RBM14, RBMS2, RBPJ, RBPMS2, RCC1L, RCC2, RCL1, RCN1, RCOR2, RDX, REEP3, RELB, RELL1, RERG, REST, REV3L, RFC5, RFFL, RFNG,
RFX2, RFX4, RGMB, RGS12, RHD, RHOA, RHOB, RHOBTB2, RHOF, RHPN2, RIC8B, RIF1, RIGI, RIPPLY2, RLIM, RMND5B, RNF141, RNF182, RNF220, RNF26, ROR1, RPAP1, RPE, RPF2, RPL17,
RPL21, RPL29, RPS14, RPS19, RPS23, RPS26, RPS29, RPS4X, RPS6KA5, RPS8, RPTOR, RRAGD, RRN3, RTN4, RTP4, RUSC2, RXFP4, RXRA, RXRG, SALL3, SALL4, SAMTOR, SAP30, SASH1, SATB1,
SBNO1, SBSN, SCFD2, SCGB3A1, SCHIP1, SCN1A, SCN5A, SDCBP2, SEC16A, SEMA3E, SEMA4B, SEPSECS, SERPINH1, SESN2, SET, SETD1B, SETX, SFXN1, SGCE, SGK1, SGMS1, SH2B1, SH2D4B, SH3GL2, SH3KBP1,
SHE, SHF, SHLD2, SHROOM3, SIDT1, SIGLEC8, SKA2, SKP2, SLC15A1, SLC15A4, SLC17A9, SLC19A3, SLC1A3, SLC1A5, SLC23A2, SLC25A1, SLC25A13, SLC25A20, SLC25A26, SLC25A28, SLC25A36, SLC25A4, SLC25A40, SLC25A53, SLC29A1,
SLC35B4, SLC35F2, SLC37A1, SLC38A10, SLC38A4, SLC39A14, SLC39A2, SLC3A2, SLC41A2, SLC43A1, SLC5A1, SLC5A11, SLC67A1, SLC6A15, SLC6A7, SLC71A1, SLC7A3, SLC7A7, SLC9A2, SLC9A8, SLC9A9, SLCO5A1, SLPI, SMAD7, SMARCA2,
SMARCAD1, SMARCD1, SMARCD3, SMCR8, SMPDL3B, SMS, SMYD2, SNAI1, SNAPC3, SNRPN, SNURF, SNX10, SNX11, SNX16, SOAT1, SOCS3, SOX13, SOX2, SOX7, SP3, SP5, SP9, SPAG9, SPATS1, SPIC,
SPIN1, SPIRE1, SPIRE2, SPP1, SPPL3, SPRED1, SPRED2, SPRY2, SPTBN1, SPTLC2, SRARP, SRC, SRCIN1, SRGAP3, SS18, SSR2, STAM, STAT4, STK35, STK38, STK38L, STK40, STRA13, STX3, STYXL2,
SUGCT, SULF2, SUMO3, SYNCRIP, SYPL2, TAAR5, TAAR6, TAC4, TAF1, TAF8, TAS1R1, TBC1D13, TBC1D15, TBC1D25, TBC1D9, TBL1X, TBL1XR1, TBXT, TCAP, TCEA3, TCEAL8, TCEANC2, TCF20, TCF3, TCF4,
TCIM, TCTA, TDG, TDH, TDP2, TDRD3, TEAD3, TEC, TEFM, TENT5B, TEX36, TFAP2C, TFCP2L1, TFDP1, TFE3, TGFBR3, TGIF2, THAP2, THBS2, THOC1, TICAM2, TICRR, TIGD2, TIGD4, TIMM13,
TLE3, TLNRD1, TM9SF3, TM9SF4, TMBIM1, TMC7, TMEFF1, TMEM125, TMEM140, TMEM145, TMEM170A, TMEM185A, TMEM245, TMEM253, TMEM51, TMEM59, TMEM63A, TMOD3, TNFRSF19, TNFRSF1B, TNIP1, TNIP3, TNK2, TOMM40L, TOP3A,
TOR2A, TOR3A, TP53, TP53BP1, TPD52, TRAK1, TRH, TRIB2, TRIM25, TRIM26, TRIM31, TRIM36, TRIM40, TRIM62, TRIM71, TRPM1, TSLIG3A, TSPAN17, TSPAN32, TSPAN9, TTC23, TTC39B, TTC39C, TTC7A, TTC9B,
TWF2, TWSG1, TXLNG, TYRO3, UACA, UBA2, UBE2E1, UBE2H, UBL3, UBL5, UBR5, UBR7, UCK2, UFM1, UHRF1, UHRF2, ULK1, UNC13D, UNC5B, UNG, UPK1A, UPP1, UPP2, UQCR10, URM1,
USP3, USP48, UTF1, UTRN, VANGL1, VEGFC, VGLL4, VIM, VPS11, VRK1, VRTN, WASF3, WDR33, WDR47, WDR55, WDR82, WNT3, WNT8A, WRAP53, WWTR1, XKR9, XRN2, YES1, YPEL2, YWHAG,
ZBED3, ZBED5, ZBTB1, ZBTB16, ZBTB17, ZBTB38, ZBTB45, ZBTB8A, ZC3H11A, ZC3H3, ZC3HAV1L, ZDHHC23, ZFAND4, ZFC3H1, ZFHX2, ZFP1, ZFP36L1, ZFP57, ZFR, ZIC2, ZIC5, ZMAT5, ZMIZ1, ZMYM1, ZMYND8,
ZNF12, ZNF148, ZNF174, ZNF219, ZNF280B, ZNF428, ZNF48, ZNF496, ZNF512, ZNF569, ZNF623, ZNF704, ZNF706, ZNFX1, ZRANB3, ZSCAN5B
